# mesodermal cell fate specification (GO:0007501)

Organism: Caenorhabditis elegans
Source: WormEnrichr library GO Biological Process GeneRIF
Set type: genes linked to the term through PubMed papers that mention both

Genes (10):
ceh-20, ceh-34, egl-38, fozi-1, let-381, mls-2, pop-1, skn-1, tbx-35, unc-62
